# intracellular

Organism: Homo sapiens
Source: Harmonizome dataset GO Cellular Component Annotations 2015
Set type: cellular component

The living contents of a cell; the matter contained within (but not including) the plasma membrane, usually taken to exclude large vacuoles and masses of secretory or ingested material. In eukaryotes it includes the nucleus and cytoplasm. (Gene Ontology, GO_0005622)

Genes (282):
ABI1, ABI3, ACP3, ADCY2, AKR1C3, ALDH8A1, ALOX15B, ANAPC15, ANK2, ANO10, ANO4, ANO5, ANO6, ANO7, ANO8, ANO9, ANXA5, ARHGAP27, ARHGAP42, ARHGEF11, ARHGEF3, ARHGEF6, ARL10, ARL11, ARL13A,
ARL13B, ARL15, ARL16, ARL5A, ARL5B, ARL5C, ARL9, ARVCF, ASB1, ASCC3, ATF6B, ATG10, AVEN, B3GNT5, BBS5, BCO2, BLNK, C6orf62, CALR, CAMKK2, CAND2, CAPN3, CASQ2, CAV1, CAV2,
CCL3, CCND1, CCR7, CD74, CDC23, CETN2, CHIC1, CHMP2B, CLEC1A, CLIC2, CLIC4, CLNK, CMA1, CNOT8, CRHBP, CSGALNACT1, CSTF2T, CTSB, CXCR2, CYRIA, DDIT4, DDX43, DDX59, DEPTOR, DNASE2,
DNASE2B, EDF1, EEF1AKMT3, EFR3A, EID2, FRK, GABARAPL1, GABARAPL2, GAD1, GDA, GLMN, GMFB, GMFG, GMIP, GNB1, GPER1, GPLD1, GRM2, GRM4, GSPT1, GSTK1, GSTP1, HEPH, HIKESHI, HPCAL4,
HPSE2, HSD17B6, HSPA8, HSPB8, HYCC2, IKBKG, IL1RN, INTS2, IPPK, JMJD1C, KCNH5, KRABD1, KRABD2, KRABD4, KRABD5, LGALS1, LGALSL, LNPEP, MAF1, MAP1LC3B, MAP2K4, MAP2K5, MAP2K7, MAP3K3, MAPK15,
MAT2B, MICU1, MKKS, MKRN2, MLLT11, MMP23B, MOB3A, MOV10L1, MPP1, MT3, MTCH1, MYLIP, NAA10, NAA20, NCALD, NCOA7, NECAP2, NEDD4L, NFASC, NKX3-1, NLRC4, NLRP1, NME5, NME8, NME9,
NMRK2, NOP53, NOS2, NRGN, NUDCD2, NUDT11, NUDT4, NUDT5, NUDT9, NYX, OSBPL1A, OSTF1, PAPPA2, PARP8, PEX14, PGLYRP2, PGLYRP3, PGLYRP4, PITPNM3, PLK2, PLPBP, PLXNA2, PLXNA3, PLXNA4, PLXNB1,
PLXNB2, PLXNB3, PLXNC1, PLXND1, PNP, PNPLA8, POLI, PPFIA4, PPFIBP2, PRKAA1, PRKCSH, RAB14, RAB17, RAB18, RAB39B, RAB5B, RAB6C, RAMP3, RAP1B, RASGEF1A, RASGEF1C, RDH11, RDH12, RGL2, RGL3,
RNF114, ROGDI, RSPH6A, RTN4, RUVBL2, SAMHD1, SAT1, SEC14L3, SEC14L4, SEC14L5, SEC14L6, SENP7, SERPINA3, SERPINB4, SERPINB9, SFRP1, SH2D1B, SHANK1, SLC40A1, SLC6A16, SLFN13, SMAD1, SMAD5, SMAD9, SMC6,
SMG9, SNTA1, SNX6, SSC5D, STMN1, STX4, TADA3, TELO2, TGFB1I1, TIGAR, TMEM102, TNIP1, TNXB, TOM1L2, TRIM14, TRIM15, TRIM17, TRIM42, TRIM43, TRIM43B, TRIM44, TRIM46, TRIM48, TRIM49, TRIM49B,
TRIM49C, TRIM51, TRIM52, TRIM58, TRIM6-TRIM34, TRIM60, TRIM61, TRIM64, TRIM64B, TRIM65, TRIM73, TRIM74, TRIM77, TRNT1, TSPAN32, TTPAL, UBE3C, UBL3, VAMP3, VPS13A, VPS13C, VPS13D, WASF2, WSB1, ZBBX,
ZFC3H1, ZMYND12, ZNF728, ZNF747, ZNF814, ZNF880, ZNHIT3

Link: http://amigo.geneontology.org/amigo/term/GO:0005622
